CAMP-DEPENDENT PROTEIN KINASE COMPLEX
Homo sapiens, Enrichr library COMPARTMENTS Curated 2025

Set type: proteins located in a subcellular compartment
Resource: https://compartments.jensenlab.org/Search

Genes (9):
AKAP14, AKAP4, PRKACB, PRKACG, PRKAR1A, PRKAR1B, PRKAR2A, PRKAR2B, PRKCA
